Organism: Homo sapiens
Source: miEAA, miRBase Seed family mature

microRNAs (1):
hsa-miR-3174

microRNA set: AGUGAGU
